Phenotype: dilated heart left ventricle
Species: Mus musculus
Database: Mouse Genome Informatics, Mammalian Phenotype annotations of single-gene genotypes
Description: the luminal space of the lower left chamber of the heart is increased in volume or area, usually with an increase in contained fluid
Identifier: MP:0002753
Synonyms: cardiac left ventricle dilation; dilated cardiac left ventricle; heart left ventricle dilation; heart left ventricular dilation
Parent terms: is a abnormal heart left ventricle morphology; is a dilated heart ventricle

Genes whose perturbation gives this phenotype (103):
- Wars1 (tryptophanyl-tRNA synthetase1): Wars1<tm1b(EUCOMM)Hmgu>/Wars1<+>
- Tbx20 (T-box 20): Tbx20<tm1.1Rph>/Tbx20<+> PMID:15843414
- hlb521: hlb521/hlb521
- hlb520: hlb520/hlb520
- Agtr2 (angiotensin II receptor, type 2): Agtr2<tm1Gsb>/Y PMID:12624001
- Synm (synemin, intermediate filament protein): Synm<tm1.1(KOMP)Vlcg>/Synm<tm1.1(KOMP)Vlcg> PMID:29247678
- Myl7 (myosin, light polypeptide 7, regulatory): Myl7<tm1(cre)Krc>/Myl7<tm1(cre)Krc> PMID:14573518
- Atp2a2 (ATPase, Ca++ transporting, cardiac muscle, slow twitch 2): Atp2a2<tm1Ges>/Atp2a2<+> PMID:14630633
- Acot12 (acyl-CoA thioesterase 12): Acot12<em1(IMPC)Hmgu>/Acot12<em1(IMPC)Hmgu>
- Col1a2 (collagen, type I, alpha 2): Col1a2<tm1b(EUCOMM)Wtsi>/Col1a2<tm1b(EUCOMM)Wtsi>
- Aifm1 (apoptosis-inducing factor, mitochondrion-associated 1): Aifm1<Hq>/Aifm1<Hq> PMID:15933268; Aifm1<Hq>/Y PMID:15933268
- Ldb3 (LIM domain binding 3): Ldb3<tm1Chen>/Ldb3<tm1Chen> PMID:11696561
- Timp3 (tissue inhibitor of metalloproteinase 3): Timp3<tm1Rkho>/Timp3<tm1Rkho> PMID:16037568; Timp3<tm1Rkho>/Timp3<tm1Rkho> PMID:15262835
- Slco2a1 (solute carrier organic anion transporter family, member 2a1): Slco2a1<tm1Vsch>/Slco2a1<tm1Vsch> PMID:20083684; Slco2a1<tm1.2Vsch>/Slco2a1<tm1.2Vsch> PMID:20083684
- Baz1b (bromodomain adjacent to zinc finger domain, 1B): Baz1b<tm1Ska>/Baz1b<tm1Ska> PMID:19470456; Baz1b<tm1Ska>/Baz1b<+> PMID:19470456
- Cluh (clustered mitochondria homolog): Cluh<em1(IMPC)Ccpcz>/Cluh<+>
- Abcc9 (ATP-binding cassette, sub-family C member 9): Abcc9<em1Nich>/Abcc9<+> PMID:30089727; Abcc9<em1Nich>/Abcc9<em1Nich> PMID:30089727; Abcc9<em2Nich>/Abcc9<em2Nich> PMID:31575858
- Rb1cc1 (RB1-inducible coiled-coil 1): Rb1cc1<tm1.2Guan>/Rb1cc1<tm1.2Guan> PMID:17015619
- Lamp2 (lysosomal-associated membrane protein 2): Lamp2<tm1.2Ces>/Y PMID:34459252
- Ppp1r14d (protein phosphatase 1, regulatory inhibitor subunit 14D): Ppp1r14d<tm1b(KOMP)Wtsi>/Ppp1r14d<tm1b(KOMP)Wtsi>
- Gt(ROSA)26Sor (gene trap ROSA 26, Philippe Soriano): Gt(ROSA)26Sor<tm37(H1/tetO-RNAi:Tafazzin)Arte>/Gt(ROSA)26Sor<+> PMID:21068380
- Hey2 (hairy/enhancer-of-split related with YRPW motif 2): Hey2<tm1Kkb>/Hey2<tm1Kkb> PMID:15297376; Hey2<tm1Mtc>/Hey2<tm1Mtc> PMID:16242143
- Pla2g2e (phospholipase A2, group IIE): Pla2g2e<tm1b(EUCOMM)Wtsi>/Pla2g2e<tm1b(EUCOMM)Wtsi>
- Ngf (nerve growth factor): Ngf<tm1.1Blhe>/Ngf<+> PMID:23091165
- Myoz2 (myozenin 2): Myoz2<tm1Eno>/Myoz2<tm1Eno> PMID:15543153
- Myh6 (myosin, heavy polypeptide 6, cardiac muscle, alpha): Myh6<tm1Jse>/Myh6<tm1Jse> PMID:9884344; Myh6<tm1Ces>/Myh6<+> PMID:16983074; Myh6<tm1Ces>/Myh6<tm1Ces> PMID:16983074; 2 more
- Hycc1 (hyccin PI4KA lipid kinase complex subunit 1): Hycc1<em1(IMPC)Ccpcz>/Hycc1<em1(IMPC)Ccpcz>
- Ttn (titin): Ttn<tm1Brge>/Ttn<+> PMID:19406126; Ttn<tm1.1Isrd>/Ttn<tm1.1Isrd> PMID:20855473; Ttn<em1Kage>/Ttn<em1Kage> PMID:33637999
- Eddm3b (epididymal protein 3B): Eddm3b<tm1b(KOMP)Wtsi>/Eddm3b<tm1b(KOMP)Wtsi>
- Arhgap40 (Rho GTPase activating protein 40): Arhgap40<tm1b(KOMP)Wtsi>/Arhgap40<tm1b(KOMP)Wtsi>
- Des (desmin): Des<tm1Cap>/Des<tm1Cap> PMID:10591032
- Rbm20 (RNA binding motif protein 20): Rbm20<em3Wguo>/Rbm20<+> PMID:35041844; Rbm20<em2Wguo>/Rbm20<em2Wguo> PMID:35394688
- Myh11 (myosin, heavy polypeptide 11, smooth muscle): Myh11<tm1Bdr>/Myh11<tm1Bdr> PMID:10854329
- Cav1 (caveolin 1, caveolae protein): Cav1<tm1Krc>/Cav1<tm1Krc> PMID:12177436
- Sod2 (superoxide dismutase 2, mitochondrial): Sod2<tm1Cje>/Sod2<tm1Cje> PMID:11677043
- Hoxa3 (homeobox A3): Hoxa3<tm1Mrc>/Hoxa3<tm1Mrc> PMID:1673020
- Mybpc3 (myosin binding protein C, cardiac): Mybpc3<tm1Jse>/Mybpc3<tm1Jse> PMID:10545522; Mybpc3<tm1.1Jse>/Mybpc3<tm1.1Jse> PMID:10545522; Mybpc3<tm1Rmos>/Mybpc3<tm1Rmos> PMID:11909824; 2 more
- Vcan (versican): Vcan<Tg(Hoxa1)1Chm>/Vcan<Tg(Hoxa1)1Chm> PMID:9188753
- Mmp2 (matrix metallopeptidase 2): Mmp2<tm1Ito>/Mmp2<tm1Ito> PMID:12775562
- Kcnj8 (potassium inwardly-rectifying channel, subfamily J, member 8): Kcnj8<em1Nich>/Kcnj8<+> PMID:30089727
- Ptpn11 (protein tyrosine phosphatase, non-receptor type 11): Ptpn11<tm1.1Ics>/Ptpn11<+> PMID:25288766
- Opa3 (optic atrophy 3): Opa3<m1Votr>/Opa3<m1Votr> PMID:18222992
- Pdgfb (platelet derived growth factor subunit B): Pdgfb<tm1Cbet>/Pdgfb<tm1Cbet> PMID:7958863
- Efcab14 (EF-hand calcium binding domain 14): Efcab14<tm1b(KOMP)Wtsi>/Efcab14<tm1b(KOMP)Wtsi>
- 3425401B19Rik (RIKEN cDNA 3425401B19 gene): 3425401B19Rik<em1Liyu>/3425401B19Rik<em1Liyu> PMID:38950288
- Hbegf (heparin-binding EGF-like growth factor): Hbegf<tm1.1Mek>/Hbegf<tm1.1Mek> PMID:12621152
- Fgf9 (fibroblast growth factor 9): Fgf9<tm1Dor>/Fgf9<tm1Dor> PMID:15621532
- Grem2 (gremlin 2, DAN family BMP antagonist): Grem2<em1(IMPC)Bay>/Grem2<+>
- Slc4a1 (solute carrier family 4 (anion exchanger), member 1): Slc4a1<tm1Llp>/Slc4a1<tm1Llp> PMID:17056673
- Csrp3 (cysteine and glycine-rich protein 3): Csrp3<tm1Crni>/Csrp3<tm1Crni> PMID:11087268
- Npr1 (natriuretic peptide receptor 1): Npr1<tm1Mae>/Npr1<tm1Mae> PMID:9405681
- Fbxw5 (F-box and WD-40 domain protein 5): Fbxw5<em1Syli>/Fbxw5<em1Syli> PMID:32971071
- Slc6a6 (solute carrier family 6 (neurotransmitter transporter, taurine), member 6): Slc6a6<tm1Jaz>/Slc6a6<tm1Jaz> PMID:18407290
- Nexn (nexilin): Nexn<tm1.1Zhh>/Nexn<tm1.1Zhh> PMID:26659360; Nexn<tm1.1Chen>/Nexn<tm1.1Chen> PMID:30982350
- Pnpla2 (patatin-like phospholipase domain containing 2): Pnpla2<tm1Rze>/Pnpla2<tm1Rze> PMID:16675698
- Crk (Crk proto-oncogene, adaptor protein): Crk<tm1.1Cur>/Crk<tm1.1Cur> PMID:16880535
- Gja1 (gap junction protein, alpha 1): Gja1<tm4Kwi>/Gja1<tm4Kwi> PMID:15282340
- Chga (chromogranin A): Chga<tm1Skmt>/Chga<tm1Skmt> PMID:16007257
- Scn5a (sodium channel, voltage-gated, type V, alpha): Scn5a<tm3(SCN5A*)Rdn>/Scn5a<tm3(SCN5A*)Rdn> PMID:21824921; Scn5a<tm1(SCN5A)Rdn>/Scn5a<tm3(SCN5A*)Rdn> PMID:21824921
- Gaa (glucosidase, alpha, acid): Gaa<tm1Vdp>/Gaa<tm1Vdp> PMID:9384603
- Mapkap1 (mitogen-activated protein kinase associated protein 1): Mapkap1<tm1b(EUCOMM)Wtsi>/Mapkap1<+>
- Plce1 (phospholipase C, epsilon 1): Plce1<tm1Tkat>/Plce1<tm1Tkat> PMID:15743817
- Fnip1 (folliculin interacting protein 1): Fnip1<em1(IMPC)Ccpcz>/Fnip1<em1(IMPC)Ccpcz>
- Lmod2 (leiomodin 2 (cardiac)): Lmod2<tm1(KOMP)Vlcg>/Lmod2<tm1(KOMP)Vlcg> PMID:26487682
- Polg (polymerase (DNA directed), gamma): Polg<tm1.1Lrsn>/Polg<tm1.1Lrsn> PMID:15164064
- Igf2r (insulin-like growth factor 2 receptor): Igf2r<tm2Arge>/Igf2r<+> PMID:8806828; Igf2r<tm1Arge>/Igf2r<+> PMID:8806828; Igf2r<tm2Arge>/Igf2r<tm2Arge> PMID:8806828; 1 more
- Lama4 (laminin, alpha 4): Lama4<tm1Ktry>/Lama4<tm1Ktry> PMID:16204254
- Pcdhgc3 (protocadherin gamma subfamily C, 3): Pcdhgc3<em1(IMPC)Hmgu>/Pcdhgc3<em1(IMPC)Hmgu>
- Hand2 (heart and neural crest derivatives expressed 2): Hand2<tm2Eno>/Hand2<tm2Eno> PMID:19211672
- Mlip (muscular LMNA-interacting protein): Mlip<tm1.1(cre)Dzw>/Mlip<tm1.1(cre)Dzw> PMID:26436652
- Pdlim5 (PDZ and LIM domain 5): Pdlim5<tm1.1Chen>/Pdlim5<tm1.1Chen> PMID:20538684
- Fkbp1a (FK506 binding protein 1a): Fkbp1a<tm1Zuk>/Fkbp1a<tm1Zuk> PMID:9461216
- Il6 (interleukin 6): Il6<tm1Kopf>/Il6<tm1Kopf> PMID:19234091
- Tnnt2 (troponin T2, cardiac): Tnnt2<tm2.1Feah>/Tnnt2<+> PMID:27936050
- Alpk3 (alpha-kinase 3): Alpk3<Gt(OST149512)Lex>/Alpk3<Gt(OST149512)Lex> PMID:21441111; Alpk3<tm1b(EUCOMM)Hmgu>/Alpk3<tm1b(EUCOMM)Hmgu>
- Hrc (histidine rich calcium binding protein): Hrc<tm1.1Desa>/Hrc<tm1.1Desa> PMID:28859293
- Zmpste24 (zinc metallopeptidase, STE24): Zmpste24<tm1Otin>/Zmpste24<tm1Otin> PMID:11923874
- Bag5 (BCL2-associated athanogene 5): Bag5<em1Asay>/Bag5<em1Asay> PMID:35044787
- Gab1 (growth factor receptor bound protein 2-associated protein 1): Gab1<tm1Thir>/Gab1<tm1Thir> PMID:10779359
- Adipoq (adiponectin, C1Q and collagen domain containing): Adipoq<tm1Ish>/Adipoq<tm1Ish> PMID:15907819
- Lrrc10 (leucine rich repeat containing 10): Lrrc10<tm1Sgt>/Lrrc10<tm1Sgt> PMID:23236519
- Zdhhc2 (zinc finger, DHHC domain containing 2): Zdhhc2<tm1b(KOMP)Wtsi>/Zdhhc2<tm1b(KOMP)Wtsi>
- Ncam2 (neural cell adhesion molecule 2): Ncam2<tm1b(EUCOMM)Hmgu>/Ncam2<tm1b(EUCOMM)Hmgu>
- Ptger4 (prostaglandin E receptor 4 (subtype EP4)): Ptger4<tm1Sna>/Ptger4<tm1Sna> PMID:9600059
- Klf15 (Kruppel-like transcription factor 15): Klf15<tm1Jain>/Klf15<tm1Jain> PMID:17438289
- Dusp7 (dual specificity phosphatase 7): Dusp7<tm1(KOMP)Wtsi>/Dusp7<tm1(KOMP)Wtsi>
- Cap2 (cyclase associated actin cytoskeleton regulatory protein 2): Cap2<tm1a(EUCOMM)Wtsi>/Cap2<tm1a(EUCOMM)Wtsi> PMID:26616005
- Snx25 (sorting nexin 25): Snx25<tm1b(KOMP)Wtsi>/Snx25<+>
- Ckmt2 (creatine kinase, mitochondrial 2): Ckmt2<tm1Bew>/Ckmt2<tm1Bew> PMID:15639481
- Ssr1 (signal sequence receptor, alpha): Ssr1<Gt(ble-lacZl)16Brr>/Ssr1<Gt(ble-lacZl)16Brr> PMID:17015483
- Hells (helicase, lymphoid specific): Hells<tm1b(EUCOMM)Wtsi>/Hells<+>
- Lmna (lamin A): Lmna<tm1Gbon>/Lmna<tm1Gbon> PMID:15548545; Lmna<tm5Lgf>/Lmna<tm5Lgf> PMID:20421363; Lmna<tm2.1Gbon>/Lmna<+> PMID:23575224
- Nos3 (nitric oxide synthase 3, endothelial cell): Nos3<tm1Unc>/Nos3<tm1Unc> PMID:15350840
- Dsg2 (desmoglein 2): Dsg2<tm1b(EUCOMM)Wtsi>/Dsg2<tm1b(EUCOMM)Wtsi>
- Ace2 (angiotensin converting enzyme 2): Ace2<tm1Pngr>/Y PMID:17499227; Ace2<tm1Hira>/Y PMID:16505206
- Cav3 (caveolin 3): Cav3<tm1Mls>/Cav3<tm1Mls> PMID:12138167
- Pax3 (paired box 3): Pax3<Sp-2H>/Pax3<Sp-2H> PMID:9344762
- Zfp280d (zinc finger protein 280D): Zfp280d<em1(IMPC)Hmgu>/Zfp280d<em1(IMPC)Hmgu>
- Ywhaq (tyrosine 3-monooxygenase/tryptophan 5-monooxygenase activation protein theta): Ywhaq<Gt(RRR746)Byg>/Ywhaq<+> PMID:17145769
- Ncf1 (neutrophil cytosolic factor 1): Ncf1<tm1Shl>/Ncf1<tm1Shl> PMID:17332431
- Tnni3k (TNNI3 interacting kinase): Tnni3k<B>/Tnni3k<B> PMID:37628941
- Pdlim3 (PDZ and LIM domain 3): Pdlim3<tm1Krc>/Pdlim3<tm1Krc> PMID:11329061
- Nol3 (nucleolar protein 3 (apoptosis repressor with CARD domain)): Nol3<tm1Rvh>/Nol3<tm1Rvh> PMID:16505176
